GO term: glutamate-cysteine ligase complex
Species: Mus musculus
Database: Gene Ontology annotations
Description: An enzyme complex that catalyzes the ligation of L-glutamate to L-cysteine, forming gamma-L-glutamyl-L-cysteine.
Identifier: GO:0017109
Synonyms: gamma-glutamylcysteine synthetase complex
Parent terms: is a catalytic complex; part of cytoplasm
Aspect: cellular component
Evidence codes: IBA biological aspect of ancestor; IDA direct assay; IEA electronic annotation; ISO sequence orthology

Genes annotated directly (2):
- Gclc (glutamate-cysteine ligase, catalytic subunit): part of, IDA PMID:12384496; IBA; ISO; IEA
- Gclm (glutamate-cysteine ligase, modifier subunit): part of, IDA PMID:12384496; IDA PMID:16081425; IBA; ISO; 1 more
